# Autosomal recessive spastic paraplegia type 75 ORPHA:459056

Organism: Homo sapiens
Source: Enrichr library Orphanet Augmented 2021
Set type: genes associated with a disease
Resource: http://www.orphadata.org/

Genes (101):
- PIRT (phosphoinositide interacting regulator of transient receptor potential channels)
- NGB (neuroglobin)
- PLP1 (proteolipid protein 1)
- CACNG3 (calcium voltage-gated channel auxiliary subunit gamma 3)
- CNDP1 (carnosine dipeptidase 1)
- GRM5 (glutamate metabotropic receptor 5)
- KCNJ9 (potassium inwardly rectifying channel subfamily J member 9)
- SYNPR (synaptoporin)
- ADGRA1 (adhesion G protein-coupled receptor A1)
- HHATL (hedgehog acyltransferase like)
- NEUROD6 (neuronal differentiation 6)
- STX1B (syntaxin 1B)
- HRH3 (histamine receptor H3)
- ATP2B2 (ATPase plasma membrane Ca2+ transporting 2)
- AMER2 (APC membrane recruitment protein 2)
- RBFOX1 (RNA binding fox-1 homolog 1)
- MAG (myelin associated glycoprotein)
- ATP1B2 (ATPase Na+/K+ transporting subunit beta 2)
- C1QL2 (complement C1q like 2)
- LRTM2 (leucine rich repeat transmembrane protein 2)
- AQP4 (aquaporin 4)
- PHYHIP (phytanoyl-CoA 2-hydroxylase interacting protein)
- PSD2 (pleckstrin and Sec7 domain containing 2)
- SYP (synaptophysin)
- SLC1A2 (solute carrier family 1 member 2)
- GABRG1 (gamma-aminobutyric acid type A receptor subunit gamma1)
- KCNJ10 (potassium inwardly rectifying channel subfamily J member 10)
- TNR (tenascin R)
- SHISA7 (shisa family member 7)
- TMEM278 (transmembrane protein 278)
- SOX10 (SRY-box transcription factor 10)
- CPNE6 (copine 6)
- CBLN4 (cerebellin 4 precursor)
- NCAN (neurocan)
- SCRT1 (scratch family transcriptional repressor 1)
- CALY (calcyon neuron specific vesicular protein)
- CCK (cholecystokinin)
- SLC24A2 (solute carrier family 24 member 2)
- HTR1A (5-hydroxytryptamine receptor 1A)
- GRIN1 (glutamate ionotropic receptor NMDA type subunit 1)
- SCN2B (sodium voltage-gated channel beta subunit 2)
- OPALIN (oligodendrocytic myelin paranodal and inner loop protein)
- GABRG2 (gamma-aminobutyric acid type A receptor subunit gamma2)
- MMD2 (monocyte to macrophage differentiation associated 2)
- PACSIN1 (protein kinase C and casein kinase substrate in neurons 1)
- MAGEE2 (MAGE family member E2)
- SNCB (synuclein beta)
- GABRA1 (gamma-aminobutyric acid type A receptor subunit alpha1)
- MOG (myelin oligodendrocyte glycoprotein)
- PMP2 (peripheral myelin protein 2)
- GRIA2 (glutamate ionotropic receptor AMPA type subunit 2)
- GABRB1 (gamma-aminobutyric acid type A receptor subunit beta1)
- VSTM2B (V-set and transmembrane domain containing 2B)
- TMEM151A (transmembrane protein 151A)
- KCNC2 (potassium voltage-gated channel subfamily C member 2)
- SLC39A12 (solute carrier family 39 member 12)
- CNTNAP4 (contactin associated protein family member 4)
- SLC17A7 (solute carrier family 17 member 7)
- HTR5A (5-hydroxytryptamine receptor 5A)
- MPPED1 (metallophosphoesterase domain containing 1)
- HAPLN2 (hyaluronan and proteoglycan link protein 2)
- PABPC1L2B (poly(A) binding protein cytoplasmic 1 like 2B)
- IGSF21 (immunoglobin superfamily member 21)
- SLC5A11 (solute carrier family 5 member 11)
- CAMK2A (calcium/calmodulin dependent protein kinase II alpha)
- CABP1 (calcium binding protein 1)
- TUBB4A (tubulin beta 4A class IVa)
- MT3 (metallothionein 3)
- TMEM235 (transmembrane protein 235)
- SLC6A7 (solute carrier family 6 member 7)
- TTBK1 (tau tubulin kinase 1)
- GPR37L1 (G protein-coupled receptor 37 like 1)
- GABRD (gamma-aminobutyric acid type A receptor subunit delta)
- TCEAL6 (transcription elongation factor A like 6)
- CDH22 (cadherin 22)
- CHRM1 (cholinergic receptor muscarinic 1)
- TCEAL5 (transcription elongation factor A like 5)
- ETNPPL (ethanolamine-phosphate phospho-lyase)
- RASGRF1 (Ras protein specific guanine nucleotide releasing factor 1)
- PRR18 (proline rich 18)
- LGI3 (leucine rich repeat LGI family member 3)
- SLC6A1 (solute carrier family 6 member 1)
- SOHLH1 (spermatogenesis and oogenesis specific basic helix-loop-helix 1)
- CA10 (carbonic anhydrase 10 (inactive))
- HPCA (hippocalcin)
- SLC12A5 (solute carrier family 12 member 5)
- BSN (bassoon presynaptic cytomatrix protein)
- HEPN1 (hepatocellular carcinoma, down-regulated 1)
- FAIM2 (Fas apoptotic inhibitory molecule 2)
- FAM163B (family with sequence similarity 163 member B)
- BRINP2 (BMP/retinoic acid inducible neural specific 2)
- GRM3 (glutamate metabotropic receptor 3)
- PHF24 (PHD finger protein 24)
- RIT2 (Ras like without CAAX 2)
- ATP2B3 (ATPase plasma membrane Ca2+ transporting 3)
- NTSR2 (neurotensin receptor 2)
- GFAP (glial fibrillary acidic protein)
- MOBP (myelin associated oligodendrocyte basic protein)
- SLC32A1 (solute carrier family 32 member 1)
- LY6H (lymphocyte antigen 6 family member H)
- CNTN2 (contactin 2)
